# apical junction assembly

Organism: Gallus gallus
Source: Gene Ontology annotations
Aspect: biological process
Evidence codes: IBA biological aspect of ancestor; IEA electronic annotation; ISS sequence or structural similarity

The formation of an apical junction, a functional unit located near the cell apex at the points of contact between epithelial cells composed of the tight junction, the zonula adherens junction and the desmosomes, by the aggregation, arrangement and bonding together of its constituents.

Genes annotated directly (4):
- CLDN19 (claudin 19): involved in, IBA
- VCL (vinculin): involved in, IEA
- RHOC (ras homolog family member C): involved in, IEA; ISS
- FBF1 (Fas binding factor 1): involved in, IEA; ISS

Further genes annotated to more specific terms (14):
CDH5, DLG1, ECT2, GRHL2, MARVELD2, MARVELD3, MICALL2, MPP7, OCLN, PAK2, PECAM1, POF1B, SLC39A9, TBCD

Identifier: GO:0043297
Synonyms: apical junction complex assembly
Parent terms: is a cell-cell junction assembly
Child terms with annotated genes: bicellular tight junction assembly (14)
